# negative regulation of macrophage inflammatory protein 1 alpha production

Organism: Bos taurus
Source: Gene Ontology annotations
Aspect: biological process
Evidence codes: IEA electronic annotation

Any process that stops, prevents, or reduces the frequency, rate, or extent of production of macrophage inflammatory protein 1 alpha.

Genes annotated directly (1):
- ARG2 (arginase 2): involved in, IEA

Identifier: GO:0071641
Synonyms: negative regulation of CCL3 production; negative regulation of chemokine (C-C motif) ligand 3 production; negative regulation of MIP-1a production
Parent terms: is a negative regulation of chemokine production; is a regulation of macrophage inflammatory protein 1 alpha production
Regulates: negatively regulates macrophage inflammatory protein-1 alpha production
